# porphobilinogen synthase activity

Organism: Canis lupus familiaris
Source: Gene Ontology annotations
Aspect: molecular function
Evidence codes: IBA biological aspect of ancestor; IEA electronic annotation

Catalysis of the reaction: 2 5-aminolevulinate = 2 H2O + H+ + porphobilinogen.

Genes annotated directly (1):
- ALAD (aminolevulinate dehydratase): enables, IEA; IBA

Identifier: GO:0004655
Synonyms: aminolevulinate dehydratase activity; delta-aminolevulinic acid dehydratase activity
Parent terms: is a hydro-lyase activity
